# epithalamus development

Organism: Danio rerio
Source: FishEnrichr library Phenotype GeneRIF Predicted zscore
Set type: genes predicted for the term from their co-expression with genes already linked to it

Genes (70):
agrn, ascl1a, ascl1b, atp1b3a, bmper, ccndx, cdkn1ca, cdo1, cdon, chrna6, cnbpb, ctnnb1, cyp26b1, cyp26c1, dla, dld, dlx5a, egfl6, fgf20b, foxe3, fscn1a, greb1, her12, her2, her8a,
hmx1, hoxd4a, irx1b, irx3a, kitb, lfng, lhx4, lmx1ba, lmx1bb, mdka, mmp2, msi2b, nanos1, nes, neurog1, nkx6-1, notch3, nr2e1, nr2e3, nr4a3, ntn1b, olig4, otx1, pax3b, pou3f2b,
prdm12b, pthlha, ptmab, s1pr1, serpinh1b, sfrp5, slit2, sox21a, stmn4, tcf7l2, tnnt2c, tph2, unc119a1, wnt2, wnt3, wnt3a, wnt4, zic2a, zic3, zic4
